Organism: Homo sapiens
Source: Harmonizome dataset HPO Gene-Disease Associations
Set type: phenotype
Association: gene-phenotype associations by mapping disease genes to disease phenotypes
Measurement: association by data aggregation

Genes (13):
ZBTB16 ATR COL11A1 IFT122 SMOC1 SOX9 GDF5 GPC6 EIF4A3 DYNC2H1 SHOX FLNA AMER1

Set: fibular hypoplasia
Underdevelopment of the fibula. (Human Phenotype Ontology, HP_0003038)
Link: http://compbio.charite.de/hpoweb/showterm?id=HP:0003038
